46,XX sex reversal 4
Xenopus tropicalis, Alliance of Genome Resources disease annotations

A 46,XX sex reversal that has material basis in heterozygous mutation in the NR5A1 gene on chromosome 9q33.3.

Identifier: DOID:0111764
Synonyms: SRXX4
Parent terms: is a autosomal dominant disease; is a 46,XX sex reversal
Evidence codes: IEA electronic annotation

Associated genes (1):
- nr5a1 (nuclear receptor subfamily 5 group A member 1): implicated via orthology, IEA based on NR5A1 (Hsa)
